GO term: oxidized pyrimidine nucleobase lesion DNA N-glycosylase activity
Species: Bos taurus
Database: Gene Ontology annotations
Description: Catalysis of the removal oxidized pyrimidine bases by cleaving the N-C1' glycosidic bond between the oxidized pyrimidine and the deoxyribose sugar. The reaction involves formation of a covalent enzyme-pyrimidine base intermediate. Release of the enzyme and free base by a beta-elimination or a beta, gamma-elimination mechanism results in the cleavage of the DNA backbone 3' of the apyrimidinic (AP) site.
Identifier: GO:0000703
Synonyms: oxidized pyrimidine base lesion DNA N-glycosylase activity
Parent terms: is a oxidized base lesion DNA N-glycosylase activity
Aspect: molecular function
Evidence codes: IBA biological aspect of ancestor; IEA electronic annotation

Genes annotated directly (1):
- NTHL1 (nth like DNA glycosylase 1): enables, IBA; IEA
